HP_WEAKNESS_OF_THE_INTRINSIC_HAND_MUSCLES
Homo sapiens, MSigDB 2026.2.Hs, Human Phenotype Ontology

Weakness of the intrinsic hand muscles

Exact source: HP:0009005

Members (15):
- ARHGAP19 (Rho GTPase activating protein 19)
- VCP (valosin containing protein)
- KLHL9 (kelch like family member 9)
- HNRNPA1 (heterogeneous nuclear ribonucleoprotein A1)
- HINT1 (histidine triad nucleotide binding protein 1)
- FBXO38 (F-box protein 38)
- CADM3 (cell adhesion molecule 3)
- NEB (nebulin)
- STIM1 (stromal interaction molecule 1)
- SIGMAR1 (sigma receptor chaperone 1)
- MPV17 (mitochondrial inner membrane protein MPV17)
- MB (myoglobin)
- LDB3 (LIM domain binding 3)
- CAV3 (caveolin 3)
- DYSF (dysferlin)
